TG(18:0/22:5(7Z,10Z,13Z,16Z,19Z)/22:6(4Z,7Z,10Z,13Z,16Z,19Z))
Homo sapiens, Harmonizome dataset HMDB Metabolites of Enzymes

Link: http://www.hmdb.ca/metabolites/HMDB45422
Set type: metabolite
Association: protein-metabolite associations by manual literature curation
Measurement: association by literature curation

Genes (34):
- APOA1 (apolipoprotein A1)
- APOA4 (apolipoprotein A4)
- APOA5 (apolipoprotein A5)
- APOB (apolipoprotein B)
- APOC3 (apolipoprotein C3)
- APOE (apolipoprotein E)
- CD36 (CD36 molecule (CD36 blood group))
- CEL (carboxyl ester lipase)
- CES1 (carboxylesterase 1)
- CETP (cholesteryl ester transfer protein)
- CPT1A (carnitine palmitoyltransferase 1A)
- CPT1B (carnitine palmitoyltransferase 1B)
- CPT2 (carnitine palmitoyltransferase 2)
- DGAT1 (diacylglycerol O-acyltransferase 1)
- DGAT2 (diacylglycerol O-acyltransferase 2)
- LIPA (lipase A, lysosomal acid type)
- LIPC (lipase C, hepatic type)
- LIPE (lipase E, hormone sensitive type)
- LIPF (lipase F, gastric type)
- LIPG (lipase G, endothelial type)
- LPL (lipoprotein lipase)
- MGLL (monoglyceride lipase)
- MOGAT1 (monoacylglycerol O-acyltransferase 1)
- MOGAT2 (monoacylglycerol O-acyltransferase 2)
- MOGAT3 (monoacylglycerol O-acyltransferase 3)
- MTTP (microsomal triglyceride transfer protein)
- P4HB (prolyl 4-hydroxylase subunit beta)
- PLB1 (phospholipase B1)
- PNLIP (pancreatic lipase)
- PNLIPRP1 (pancreatic lipase related protein 1)
- PNLIPRP2 (pancreatic lipase related protein 2 (gene/pseudogene))
- PNPLA3 (patatin like domain 3, 1-acylglycerol-3-phosphate O-acyltransferase)
- PNPLA4 (patatin like domain 4, phospholipase and triacylglycerol lipase)
- SLC27A1 (solute carrier family 27 member 1)
